Organism: Homo sapiens
Source: CellMarker 2.0
Tissue: Lung
Condition: normal

Marker genes (1):
- SOX2 (SRY-box transcription factor 2): experiment (PMID 32341565)

Cell type: Lung cell, Lung
Papers: Generation of pancreatic β cells from CD178 + anterior definitive endoderm. Nature biotechnology 2020 (PMID 32341565)
